Organism: Homo sapiens
Source: Probes & Drugs

Targets (10):
- CDK1 (cyclin dependent kinase 1): inhibitor; biochemical pActivity 7.13
- CDK16 (cyclin dependent kinase 16): inhibitor; biochemical pActivity 6.31
- CDK17 (cyclin dependent kinase 17): inhibitor; biochemical pActivity 6.02
- CDK2 (cyclin dependent kinase 2): inhibitor; biochemical pActivity 6.25
- CSNK2A1 (casein kinase 2 alpha 1): inhibitor; biochemical pActivity 5.84
- CSNK2A2 (casein kinase 2 alpha 2): inhibitor; biochemical pActivity 6.11
- CSNK2A3 (casein kinase 2 alpha 3): inhibitor; biochemical pActivity 5.84
- ERCC2 (ERCC excision repair 2, TFIIH core complex helicase subunit): inhibitor; biochemical pActivity 5.65
- MYLK3 (myosin light chain kinase 3): inhibitor; biochemical pActivity 5.79
- TTK (TTK protein kinase): inhibitor; biochemical pActivity 5.68

Compound: GW300657X
